familial erythrocytosis 7
Rattus norvegicus, Rat Genome Database disease ontology annotations

A primary polycythemia characterized by high oxygen affinity hemoglobin and compensatory polycythemia that has material basis in heterozygous mutation in either the HBA2 or HBA1 gene on chromosome 16p13.3.

Identifier: DOID:0111631
Synonyms: alpha-globin type erythrocytosis; alpha-globin type polycythemia; ECYT7; ERYTHROCYTOSIS 7
Parent terms: is a primary polycythemia
Evidence codes: ISO sequence orthology

Genes annotated directly (2):
- Hba-a1 (hemoglobin alpha, adult chain 1): ISO from OMIM; ISO from ClinVar PMID:12403490
- Hba-a2 (hemoglobin alpha, adult chain 2): ISO from OMIM; ISO from ClinVar PMID:11410420
